GO term: box C/D snoRNP assembly
Species: Arabidopsis thaliana
Database: Gene Ontology annotations
Description: The aggregation, arrangement and bonding together of proteins and a box C/D snoRNA to form a box C/D small nucleolar ribonucleoprotein (snoRNP) complex.
Identifier: GO:0000492
Synonyms: box C/D small nucleolar ribonucleoprotein complex assembly
Parent terms: is a small nucleolar ribonucleoprotein complex assembly
Aspect: biological process
Evidence codes: IBA biological aspect of ancestor; IEA electronic annotation

Genes annotated directly (4):
- AT1G71430 (uncharacterized protein): involved in, IEA; IBA
- AT3G49830 (P-loop containing nucleoside triphosphate hydrolases superfamily protein): involved in, IBA
- AT4G28820 (HIT-type Zinc finger family protein): involved in, IBA
- RIN1 (P-loop containing nucleoside triphosphate hydrolases superfamily protein): involved in, IBA
